GO term: hydrogen sulfide biosynthetic process
Species: Canis lupus familiaris
Database: Gene Ontology annotations
Description: The chemical reactions and pathways resulting in the formation of hydrogen sulfide, H2S.
Identifier: GO:0070814
Synonyms: hydrogen sulfide anabolism; hydrogen sulfide biosynthesis; hydrogen sulfide formation; hydrogen sulfide synthesis; hydrogen sulphide biosynthesis; hydrogen sulphide biosynthetic process
Parent terms: is a sulfur compound biosynthetic process; is a hydrogen sulfide metabolic process
Aspect: biological process
Evidence codes: IEA electronic annotation

Genes annotated directly (2):
- CBS (cystathionine beta-synthase): involved in, IEA
- MPST (mercaptopyruvate sulfurtransferase): involved in, IEA
